Organism: Mus musculus
Source: miEAA, miRWalk GO mature

microRNAs (3):
mmu-miR-17-5p, mmu-miR-136-5p, mmu-miR-30e-5p

microRNA set: GO0048188 set1c compass complex
